# dTTP biosynthetic process

Organism: Candidozyma auris
Source: Gene Ontology annotations
Aspect: biological process
Evidence codes: IEA electronic annotation

The chemical reactions and pathways resulting in the formation of dTTP, deoxyribosylthymine triphosphate.

Genes annotated directly (1):
- B9J08_004601: acts upstream of or within, IEA

Identifier: GO:0006235
Synonyms: dTTP anabolism; dTTP biosynthesis; dTTP formation; dTTP synthesis
Parent terms: is a deoxyribonucleoside triphosphate biosynthetic process; is a pyrimidine deoxyribonucleoside triphosphate biosynthetic process; is a pyrimidine deoxyribonucleotide biosynthetic process; is a dTTP metabolic process
